Phenotype: barbel
Species: Danio rerio
Database: ZFIN single-gene phenotypes, by affected structure or process
Description: Surface structure which is a tactile structure found in the branchial region. Barbels are covered with epidermis rich in taste buds, and are innervated by branches of the cranial nerves.
Identifier: ZFA:0000622
Synonyms: barble
Parent terms: is a anatomical entity; is a surface structure; part of integument; part of head
Child terms with annotated genes: maxillary barbel (1)
Aspect: zebrafish anatomy

Genes whose perturbation gives this phenotype (5):
- adamts9 (ADAM metallopeptidase with thrombospondin type 1 motif, 9): (kinked) adamts9<stl316/stl316> ZDB-PUB-201209-13; (curled) adamts9<stl316/stl316> ZDB-PUB-201209-13
- dio2 (iodothyronine deiodinase 2): (absent) dio2<lv1/lv1> ZDB-PUB-160902-11
- kcnk5b (potassium two pore domain channel subfamily K member 5b): (increased size) kcnk5b<dt30mh/+> ZDB-PUB-140321-22; (increased size) kcnk5b<ty86d/+> ZDB-PUB-140321-22
- slc12a7a (solute carrier family 12 member 7a): (increased length) slc12a7a<dmh39/dmh39> ZDB-PUB-190902-23; (increased length) slc12a7a<zf3270/+> ZDB-PUB-190902-23; (increased length) slc12a7a<dmh39/+> ZDB-PUB-190902-23; 1 more
- tshr (thyroid stimulating hormone receptor): (absent) tshr<wpr23e1/wpr23e1> ZDB-PUB-140830-7

Further genes annotated to more specific terms (1):
- dock1 (dedicator of cytokinesis 1)
